protein tag activity
Saccharomyces cerevisiae S288C, Gene Ontology annotations

A molecular function exhibited by a protein that is covalently attached (AKA tagged or conjugated) to another protein where it acts as a marker, recognized by the cellular apparatus to target the tagged protein for some cellular process such as modification, sequestration, transport or degradation.

Identifier: GO:0031386
Synonyms: protein tag; ubiquitin-like protein modifier
Parent terms: is a molecular tag activity
Aspect: molecular function
Evidence codes: IBA biological aspect of ancestor; IDA direct assay; IEA electronic annotation; IMP mutant phenotype; IPI physical interaction; ISS sequence or structural similarity

Genes annotated directly (10):
- RUB1 (NEDD8 family protein RUB1): enables, IDA PMID:9531531; IDA PMID:9545234; IBA
- SMT3 (SUMO family protein SMT3): enables, IDA PMID:10364461; IDA PMID:10579719; IBA
- ATG8 (ubiquitin-like protein ATG8): enables, IMP PMID:22652539
- HUB1 (ubiquitin-like protein HUB1): enables, IDA PMID:11923536; IBA
- RPS31 (ubiquitin-40S ribosomal protein eS31 RPS31 fusion protein): enables, IMP PMID:2538753; IBA
- RPL40A (ubiquitin-60S ribosomal protein eL40 RPL40A fusion protein): enables, IBA; ISS PMID:3038523
- ATG12 (Atg12p): enables, IPI with ATG7 PMID:10233150; IPI with ATG10 PMID:10508157; IPI with ATG5 PMID:9759731; IBA
- RPL40B (ubiquitin-60S ribosomal protein eL40 RPL40B fusion protein): enables, IBA; ISS PMID:3038523
- UBI4 (ubiquitin): enables, IDA PMID:21427232; IDA PMID:3038523; IBA; IEA
- URM1 (ubiquitin-related modifier URM1): enables, IDA PMID:10713047; IDA PMID:14551258; IMP PMID:14551258; IBA
